# response to alcohol

Organism: Homo sapiens
Source: Harmonizome dataset GO Biological Process Annotations 2023
Set type: biological process
Association: gene-biological process associations from curated gene annotations
Measurement: association by literature curation

Any process that results in a change in state or activity of a cell or an organism (in terms of movement, secretion, enzyme production, gene expression, etc.) as a result of an alcohol stimulus. (Gene Ontology, GO_0097305)

Genes (30):
CCL19 SDF4 GRIN2B TGFBR1 SLIT1 TGFB1 GOT2 CSN1S1 SMAD2 TGFBR3 GLRA1 GRIN2A GRIN1 HSD3B2 CCL21 GRIN3A DRD3 CCR5 CHRNB2 PMVK TH SOD1 CCL3 HSD3B1 TGFBR2
ADH7 ADH6 ABCA2 SLIT2 CCR7

Link: http://amigo.geneontology.org/amigo/term/GO_0097305
